Organism: Dictyostelium discoideum
Source: Gene Ontology annotations
Aspect: molecular function
Evidence codes: IBA biological aspect of ancestor; IEA electronic annotation; ISS sequence or structural similarity

Genes annotated directly (5):
- DDB_G0284575 (hypothetical protein): enables, IEA
- DDB_G0285499 (hypothetical protein): enables, IEA; IBA
- DDB_G0293380 (hypothetical protein): enables, IBA
- DG2033: enables, IEA; IBA
- fsjA (rRNA -methyltransferase): enables, ISS

Further genes annotated to more specific terms (6):
DDB_G0268718, DDB_G0273027, DDB_G0274073, mettl1, trmt11, trmt5

GO term: tRNA (guanine) methyltransferase activity
Catalysis of the reaction: S-adenosyl-L-methionine + guanosine in tRNA = S-adenosyl-L-homocysteine + tRNA containing methylguanine.
Identifier: GO:0016423
Synonyms: tRNA (guanosine) methyltransferase activity
Parent terms: is a tRNA methyltransferase activity; is a S-adenosylmethionine-dependent methyltransferase activity
Child terms with annotated genes: tRNA (guanine(46)-N7)-methyltransferase activity (2); tRNA (guanosine(9)-N1)-methyltransferase activity (2); tRNA (guanine(37)-N1)-methyltransferase activity (1); tRNA (guanosine(34)-2'-O-ribose)-methyltransferase activity (1); tRNA (guanine(18)-2'-O-ribose)-methyltransferase activity (2); tRNA (guanine(10)-N2)-methyltransferase activity (1); tRNA (guanine(26)-N2)-dimethyltransferase activity (1)
